Organism: Homo sapiens
Source: ChEA3 tissue library, retina
Content: genes co-expressed with the factor in samples of this tissue

Co-expressed genes (300):
PRRG3, FAM221A, MGAT4C, AL354828.1, EYA3, ZNF506, ITK, AGBL1, CCL5, ATP5MGL, TARM1, MARK2P4, SCML4, CYLC2, IQCF1, CD180, MUCL3, IL36B, IKZF3, ANKEF1, RNF125, AL596220.1, C10orf53, FCN1, KLK2,
MACC1, UGT1A1, MYCBPAP, RP11-492D6.3, NLRP11, STRC, FAM153B, SLC14A2, TRAPPC3L, TMPRSS13, LST1, ANKS4B, FAM124B, MTND4P23, MC2R, USP17L11, TPTE2, LPO, GOLGA6L2, RP11-693N9.2, SPATA17, HERC2P5, GPX6, ZNF66, MTND2P33,
CCDC144BP, RPL23AP82, KCTD19, FPGT-TNNI3K, CCT6B, PLA2G4D, BTNL9, TPH2, HERC2P8, FAM120C, PLIN5, DUX4, PXYLP1, SHISAL2A, ZBTB8B, RP11-104C4.6, FAM169BP, OR1C1, CACNA1A, ZNF665, ANKLE1, ANKRD20A3P, CHMP1B2P, ADAM29, NTRK3,
OR11A1, ITIH6, LECT2, ZNF829, RP5-1000K24.2, SLC19A3, GDPGP1, AC092933.4, GALR1, KLF8, COL6A4P1, TPM4P1, CCDC162P, SLC44A3-AS1, COL6A5, ADCY4, KLRK1, SPMIP5, CCL16, KRT42P, PLA2G7, KRT26, RP11-797H7.1, PPP5D1P, MCPH1,
ZNF585A, DNASE1L3, RP11-368M16.3, RP3-499B10.3, PKHD1L1, FFAR4, SPC25, CCNYL2, TREML2, RGSL1, ASB4, UGT2B15, SYCP1, GRIN2B, DNAH10, AC068279.3, MTND5P19, CD226, AC079753.4, MROH7, CORIN, FAM106A, NHSL2, RP11-169D4.4, CCL22,
RPL21P135, ZNF675, ELAPOR1, TMPRSS11BNL, MEFV, RPL3L, ZNF630, ADH4, POU2AF1, OR10K2, RP11-12A20.7, AC009299.4, ACSM5P1, MTND5P8, HSH2D, MX2, AC073072.6, MS4A10, GNRHR2, SLC28A2, TMC2, SCGB2A2, LHFPL5, RP11-98P2.1, ANKRD20A4P,
NR1H4, MTCO3P17, KCNJ6, PPIAL4G, MTCO1P1, TMEM78, MRPS17P1, IZUMO2, VWA3B, ACSM2B, DNAH12, PDE10A, CFAP251, GOLGA6L7, SCRG1, TDRD12, ACKR2, CTCFL, ITGAL, SLC36A2, LL22NC03-80A10.11, LRRC77P, POTEI, PCDHB1, ZNF396,
CCR4, CD300LD, RGS13, RP11-153M7.3, RHOH, NCKAP1L, TAC4, BTBD19, EFCAB11, ZNF493, AC073065.3, RP11-421K23.1, EPB41L4A, CTB-23I7.1, BPIFA4P, POTEC, TOGARAM2, AC016712.1, ARL10, OR7A5, CHST12, ADRA1A, FBXO40, SCIMP, IGHVII-30-43,
ZNF519, RP11-159F24.2, TRIM72, NECTIN4-AS1, IL12RB1, SLC38A6, LOXHD1, SLC9A4, FFAR2, SLC35E3, SNX29P2, REXO1L1P, ATP10B, RP11-307A17.2, PIK3C2G, GOLGA2P11, ZNF571, S100A7A, LINC02898, ALG11, CTD-3088G3.8, RP11-58E21.1, CEACAM22P, TMEM213, AP000705.8,
MTND5P11, CHIA, RP11-157L3.11, RP11-74M13.4, KCNJ15, MTND5P14, TRIM66, MCM9, ZNF585B, NUTM1, HAMP, PIPSL, CD1A, ZBTB8A, GAGE1, TRPV3, KIR3DX1, TECRL, ZNF383, ANKRD44, CTC-281F24.3, CFAP69, WFDC11, RP11-466F5.6, AKAP4,
HMGB1P17, SUCLG2P4, CFAP54, FAM180B, NLRP8, RP3-449O17.1, LAIR1, RAB6C-AS1, ZC3H12D, VNN3P, C4orf36, RFX2, CYB5R4, XKR4, B4GALNT2, NOS1, AL023806.1, DMBT1L1, MTND1P22, IGFL2, FGF13, HNRNPA1P23, STAB2, SIGLEC10, ST13P12,
ACBD7, DAPK2, MTCO3P31, CCDC122, PAEP, FAM9A, RP1-130L23.1, ARL17A, MMAA, FIRRM, ATAD3C, PDZD9, CTD-2613O8.1, ANKRD30B, GSTM2, RP11-15G8.1, MCTP2, BX004987.1, C2orf92, CDNF, SLC11A1, ZNF793, AC156455.2, AC027612.6, KLHL6

Transcription factor: ZNF667 (zinc finger protein 667)
